regulation of midbrain dopaminergic neuron differentiation
Sus scrofa, Gene Ontology annotations

Any process that modulates the frequency, rate or extent of midbrain dopaminergic neuron differentiation.

Identifier: GO:1904956
Synonyms: regulation of DA neurogenesis from midbrain floor plate; regulation of mDA neuron differentiation; regulation of midbrain DA neurogenesis; regulation of midbrain dopaminergic neuron production
Parent terms: is a regulation of dopaminergic neuron differentiation
Regulates: regulates midbrain dopaminergic neuron differentiation
Aspect: biological process
Evidence codes: IEA electronic annotation

Genes annotated directly (2):
- SFRP1 (secreted frizzled related protein 1): involved in, IEA
- SFRP2 (secreted frizzled related protein 2): involved in, IEA
